Disease: Familial dysfibrinogenemia
Species: Homo sapiens
Database: Orphanet rare diseases and associated genes
Identifier: ORPHA:98881
Parent terms: is a Congenital fibrinogen deficiency

Associated genes (3):
- FGB (fibrinogen beta chain): disease-causing germline mutation(s), PMID:25320241
- FGA (fibrinogen alpha chain): disease-causing germline mutation(s), PMID:25320241
- FGG (fibrinogen gamma chain): disease-causing germline mutation(s), PMID:25320241
